Organism: Mus musculus
Source: MSigDB 2026.2.Mm, Mammalian Phenotype Ontology

Members (36):
- Abraxas1 (BRCA1 A complex subunit)
- Ang (angiogenin, ribonuclease, RNase A family, 5)
- Atm (ataxia telangiectasia mutated)
- Brca1 (breast cancer 1, early onset)
- Ccng1 (cyclin G1)
- Cops6 (COP9 signalosome subunit 6)
- Ddx39b (DEAD box helicase 39b)
- Ewsr1 (Ewing sarcoma breakpoint region 1)
- Fus (fused in sarcoma)
- Gpx4 (glutathione peroxidase 4)
- H2ax (H2A.X variant histone)
- Hmgn1 (high mobility group nucleosomal binding domain 1)
- Ing1 (inhibitor of growth family, member 1)
- Kcnj8 (potassium inwardly-rectifying channel, subfamily J, member 8)
- Kmt2e (lysine (K)-specific methyltransferase 2E)
- Mcph1 (microcephaly, primary autosomal recessive 1)
- Mdm2 (MDM2 proto-oncogene)
- Mre11a (MRE11A homolog A, double strand break repair nuclease)
- Mus81 (MUS81 structure-specific endonuclease subunit)
- Nabp2 (nucleic acid binding protein 2)
- Nbn (nibrin)
- Ociad1 (OCIA domain containing 1)
- Parg (poly (ADP-ribose) glycohydrolase)
- Parp1 (poly (ADP-ribose) polymerase family, member 1)
- Parp2 (poly (ADP-ribose) polymerase family, member 2)
- Paxx (non-homologous end joining factor)
- Per2 (period circadian clock 2)
- Prkdc (protein kinase, DNA activated, catalytic polypeptide)
- Rbm38 (RNA binding motif protein 38)
- Rnf8 (ring finger protein 8)
- Rpl27a (ribosomal protein L27A)
- Snai2 (snail family zinc finger 2)
- Trp53 (transformation related protein 53)
- Trp53bp1 (transformation related protein 53 binding protein 1)
- Uimc1 (ubiquitin interaction motif containing 1)
- Usp1 (ubiquitin specific peptidase 1)

Set: MP_INCREASED_MORTALITY_INDUCED_BY_GAMMA_IRRADIATION
greater sensitivity to doses of ionizing radiation
Exact source: MP:0001658
